KCNH8 (Homo sapiens): relations recorded in curated interaction databases

KCNH8 interacts with FMR1 (IntAct) [PMID 31413325]; HNRNPL (BioGRID) [PMID 28611215]; SOX2 (BioGRID) [PMID 34732716].